Organism: Mus musculus
Source: miEAA, GO Annotations indirect mature

microRNAs (8):
mmu-miR-329-3p, mmu-miR-362-3p, mmu-miR-466f-3p, mmu-miR-466g, mmu-miR-466i-3p, mmu-miR-466m-3p, mmu-miR-466o-3p, mmu-miR-705

microRNA set: multinuclear osteoclast differentiation (GO:0072674)
